Set: VIP+ TAC3+ Layer 3-5 GABAergic Neuron CL0000617
Species: Homo sapiens
Database: Enrichr library Azimuth Cell Types 2021
Set type: marker genes of a cell type
Resource: https://azimuth.hubmapconsortium.org/

Genes (10):
NBEA TAC3 IQGAP2 PPP1R1C EGFEM1P SLC22A3 NR2F2-AS1 NCAM2 VIP ARHGAP18
